Organism: Homo sapiens
Source: Harmonizome dataset CTD Gene-Chemical Interactions
Set type: chemical
Association: gene-chemical associations by manual literature curation
Measurement: association by literature curation

Genes (7):
CRAT NAT1 IL1B NQO1 SULT1A2 APP NAT2

Gene set: Acetyl Coenzyme A
Link: http://ctdbase.org/detail.go?type=chem&acc=D000105
